microRNA set: DEAD/H-box RNA helicase binding (GO:0017151)
Species: Mus musculus
Database: miEAA, GO Annotations indirect mature

microRNAs (43):
- mmu-miR-106b-5p
- mmu-miR-124-3p
- mmu-miR-135a-5p
- mmu-miR-136-5p
- mmu-miR-140-5p
- mmu-miR-145a-5p
- mmu-miR-155-5p
- mmu-miR-15a-5p
- mmu-miR-17-5p
- mmu-miR-181a-5p
- mmu-miR-199a-3p
- mmu-miR-214-3p
- mmu-miR-223-3p
- mmu-miR-23a-3p
- mmu-miR-23b-3p
- mmu-miR-23b-5p
- mmu-miR-24-2-5p
- mmu-miR-24-3p
- mmu-miR-27a-3p
- mmu-miR-27b-3p
- mmu-miR-297a-5p
- mmu-miR-297b-5p
- mmu-miR-297c-5p
- mmu-miR-30a-5p
- mmu-miR-30c-5p
- mmu-miR-324-3p
- mmu-miR-340-5p
- mmu-miR-344d-3p
- mmu-miR-344e-3p
- mmu-miR-34c-5p
- mmu-miR-410-3p
- mmu-miR-466d-5p
- mmu-miR-466h-5p
- mmu-miR-466i-5p
- mmu-miR-466j
- mmu-miR-466k
- mmu-miR-466l-5p
- mmu-miR-466m-5p
- mmu-miR-466n-5p
- mmu-miR-466q
- mmu-miR-568
- mmu-miR-669m-5p
- mmu-miR-7b-5p
